# DNA (cytosine-5-)-methyltransferase activity

Organism: Xenopus laevis
Source: Gene Ontology annotations
Aspect: molecular function
Evidence codes: IEA electronic annotation; ISS sequence or structural similarity

Catalysis of the reaction: a 2'-deoxycytidine in DNA + S-adenosyl-L-methionine = a 5-methyl-2'-deoxycytidine in DNA + H+ + S-adenosyl-L-homocysteine.

Genes annotated directly (4):
- trdmt1.L (tRNA aspartic acid methyltransferase 1 L homeolog): enables, IEA
- dnmt1.L (DNA methyltransferase 1 L homeolog): enables, IEA; ISS
- dnmt1.S (DNA methyltransferase 1 S homeolog): enables, IEA; ISS
- dnmt3a.S (DNA (cytosine-5-)-methyltransferase 3 alpha S homeolog): enables, IEA

Identifier: GO:0003886
Parent terms: is a S-adenosylmethionine-dependent methyltransferase activity; is a DNA-methyltransferase activity
